# Apocrine metaplasia

Organism: Homo sapiens
Source: DisGeNET, all sources
Class: Neoplastic Process

Score below 0.1, mostly text-mined (7):
AR, CCND1, ENTPD5, CLDN4, IGF1, PIP, CLDN1

UMLS: C0334036
